Gene set: roof of mouth development (GO:0060021)
Species: Danio rerio
Database: FishEnrichr library GO Biological Process GeneRIF Predicted zscore
Set type: genes predicted for the term from their co-expression with genes already linked to it

Genes (60):
- vangl2 (VANGL planar cell polarity protein 2)
- sfrp1a (secreted frizzled-related protein 1a)
- pard6gb (par-6 family cell polarity regulator gamma b)
- boc (BOC cell adhesion associated, oncogene regulated)
- alcamb (activated leukocyte cell adhesion molecule b)
- ephb4b (eph receptor B4b)
- yap1 (Yes1 associated transcriptional regulator)
- smarca4a (SWI/SNF related BAF chromatin remodeling complex subunit ATPase 4a)
- net1 (neuroepithelial cell transforming 1)
- arf1 (ARF GTPase 1)
- smo (smoothened, frizzled class receptor)
- cemip2 (cell migration inducing hyaluronidase 2)
- dvl2 (dishevelled segment polarity protein 2)
- gpc4 (glypican 4)
- wnt5b (wingless-type MMTV integration site family, member 5b)
- nog1 (noggin 1)
- rab11a (RAB11a, member RAS oncogene family)
- ybx1 (Y box binding protein 1)
- ftr82 (finTRIM family, member 82)
- irx7 (iroquois homeobox 7)
- dld (deltaD)
- gli2a (GLI family zinc finger 2a)
- plod1a (procollagen-lysine, 2-oxoglutarate 5-dioxygenase 1a)
- cdon (cell adhesion associated, oncogene regulated)
- pcna (proliferating cell nuclear antigen)
- ror2 (receptor tyrosine kinase-like orphan receptor 2)
- pcdh18b (protocadherin 18b)
- lamb1a (laminin subunit beta 1a)
- frem1b (Fras1 related extracellular matrix 1b)
- ajuba (ajuba LIM protein)
- slc16a1b (solute carrier family 16 member 1b)
- etv4 (ETS variant transcription factor 4)
- creb3l2 (cAMP responsive element binding protein 3 like 2)
- ackr3b (atypical chemokine receptor 3b)
- amotl2a (angiomotin like 2a)
- ctnna1 (catenin alpha 1)
- ism1 (isthmin 1)
- fzd2 (frizzled class receptor 2)
- wls (Wnt ligand secretion mediator)
- dusp6 (dual specificity phosphatase 6)
- fgf3 (fibroblast growth factor 3)
- fbl (fibrillarin rRNA 2'-O-methyltransferase)
- efnb2b (ephrin B2b)
- vclb (vinculin b)
- grhl1 (grainyhead like transcription factor 1)
- fzd7a (frizzled class receptor 7a)
- fgfr1a (fibroblast growth factor receptor 1a)
- snai1a (snail family zinc finger 1a)
- sae1 (SUMO1 activating enzyme subunit 1)
- col18a1a (collagen type XVIII alpha 1 chain a)
- inppl1a (inositol polyphosphate phosphatase like 1a)
- dlx3b (distal-less homeobox 3b)
- tfap2a (transcription factor AP-2 alpha)
- elavl1a (ELAV like RNA binding protein 1a)
- id1 (inhibitor of DNA binding 1, HLH protein)
- krt8 (keratin 8)
- pes1 (pescadillo ribosomal biogenesis factor 1)
- klf17 (KLF transcription factor 17)
- akt2 (AKT serine/threonine kinase 2)
- plxnb2a.1 (plexin b2a, tandem duplicate 1)
